Organism: Mus musculus
Source: miEAA, GO Annotations indirect mature

microRNAs (29):
- mmu-miR-126a-5p
- mmu-miR-362-5p
- mmu-miR-16-5p
- mmu-miR-466i-3p
- mmu-miR-758-3p
- mmu-miR-494-3p
- mmu-miR-133a-3p
- mmu-miR-425-5p
- mmu-miR-15a-5p
- mmu-miR-329-3p
- mmu-miR-1912-3p
- mmu-miR-669o-3p
- mmu-miR-669a-3p
- mmu-miR-3090-5p
- mmu-miR-669a-3-3p
- mmu-miR-155-5p
- mmu-miR-344e-3p
- mmu-miR-410-3p
- mmu-miR-195a-5p
- mmu-miR-29a-3p
- mmu-miR-344d-3p
- mmu-miR-18a-5p
- mmu-miR-210-3p
- mmu-miR-362-3p
- mmu-miR-29b-3p
- mmu-miR-3065-5p
- mmu-miR-346-3p
- mmu-miR-17-5p
- mmu-miR-1a-3p

microRNA set: cerebellar granule cell precursor proliferation (GO:0021930)
